microRNA set: GO0007193 adenylate cyclase inhibiting g protein coupled receptor signaling pathway
Species: Mus musculus
Database: miEAA, miRWalk GO mature

microRNAs (9):
- mmu-miR-181a-5p
- mmu-miR-19b-3p
- mmu-miR-30e-5p
- mmu-miR-340-5p
- mmu-miR-34b-5p
- mmu-miR-425-5p
- mmu-miR-451a
- mmu-miR-541-5p
- mmu-miR-9-5p
